Plecturocebus donacophilus: curated Gene Ontology annotations
Source: UniProt-GOA
Evidence codes: ISS sequence or structural similarity

pattern recognition receptor activity (molecular function, GO:0038187)
- TRIM5 (Tripartite motif-containing protein 5): enables, ISS

ubiquitin-protein transferase activity (molecular function, GO:0004842)
- TRIM5: enables, ISS

activation of innate immune response (biological process, GO:0002218)
- TRIM5: involved in, ISS

positive regulation of MAPK cascade (biological process, GO:0043410)
- TRIM5: involved in, ISS

positive regulation of canonical NF-kappaB signal transduction (biological process, GO:0043123)
- TRIM5: involved in, ISS

protein K63-linked ubiquitination (biological process, GO:0070534)
- TRIM5: involved in, ISS

regulation of lipopolysaccharide-mediated signaling pathway (biological process, GO:0031664)
- TRIM5: involved in, ISS

P-body (cellular component, GO:0000932)
- TRIM5: located in, ISS

cytoplasm (cellular component, GO:0005737)
- TRIM5: located in, ISS

cytoplasmic ribonucleoprotein granule (cellular component, GO:0036464)
- TRIM5: located in, ISS

mitochondrial inner membrane (cellular component, GO:0005743)
- COX6C (Cytochrome c oxidase subunit 6C): located in, ISS
- COX5A (Cytochrome c oxidase subunit 5A, mitochondrial): located in, ISS

nucleus (cellular component, GO:0005634)
- TRIM5: located in, ISS
